phenol-containing compound metabolic process
Homo sapiens, Gene Ontology annotations

The chemical reactions and pathways involving a phenol, any compound containing one or more hydroxyl groups directly attached to an aromatic carbon ring.

Identifier: GO:0018958
Synonyms: carbolic acid metabolic process; carbolic acid metabolism; hydroxybenzene metabolic process; hydroxybenzene metabolism; phenol-containing compound metabolism
Parent terms: is a metabolic process
Child terms with annotated genes: melanin metabolic process (9); catechol-containing compound metabolic process (30); 4-nitrophenol metabolic process (1); phenol-containing compound catabolic process (13); thyroid hormone metabolic process (21); serotonin metabolic process (11); phenol-containing compound biosynthetic process (23)
Aspect: biological process
Evidence codes: IDA direct assay

Genes annotated directly (2):
- SULT1B1 (sulfotransferase family 1B member 1): involved in, IDA PMID:9463486
- SULT1A2 (sulfotransferase family 1A member 2): involved in, IDA PMID:20417180

Further genes annotated to more specific terms (62):
- DIO1 (iodothyronine deiodinase 1)
- SLC26A7 (solute carrier family 26 member 7)
- ALDH2 (aldehyde dehydrogenase 2 family member)
- CYP2E1 (cytochrome P450 family 2 subfamily E member 1)
- SULT1A3 (sulfotransferase family 1A member 3)
- SLC16A2 (solute carrier family 16 member 2)
- FOXE1 (forkhead box E1)
- MAOA (monoamine oxidase A)
- DRD2 (dopamine receptor D2)
- FAH (fumarylacetoacetate hydrolase)
- SLC1A1 (solute carrier family 1 member 1)
- TPH2 (tryptophan hydroxylase 2)
- DDC (dopa decarboxylase)
- OCA2 (OCA2 melanosomal transmembrane protein)
- TRPC1 (transient receptor potential cation channel subfamily C member 1)
- GCH1 (GTP cyclohydrolase 1)
- EDNRA (endothelin receptor type A)
- PNMT (phenylethanolamine N-methyltransferase)
- RNF180 (ring finger protein 180)
- TPH1 (tryptophan hydroxylase 1)
- CITED1 (Cbp/p300 interacting transactivator with ED-rich tail 1)
- DRD3 (dopamine receptor D3)
- PRKN (parkin RBR E3 ubiquitin protein ligase)
- SULT2A1 (sulfotransferase family 2A member 1)
- DRD1 (dopamine receptor D1)
- ALDH9A1 (aldehyde dehydrogenase 9 family member A1)
- DIO3 (iodothyronine deiodinase 3)
- DUOX1 (dual oxidase 1)
- SULT1A1 (sulfotransferase family 1A member 1)
- MC1R (melanocortin 1 receptor)
- DAO (D-amino acid oxidase)
- INSM1 (INSM transcriptional repressor 1)
- DIO2 (iodothyronine deiodinase 2)
- SULT1A4 (sulfotransferase family 1A member 4)
- TYR (tyrosinase)
- CTSB (cathepsin B)
- CPQ (carboxypeptidase Q)
- PAH (phenylalanine hydroxylase)
- TH (tyrosine hydroxylase)
- TYRP1 (tyrosinase related protein 1)
- CRYM (crystallin mu)
- DUOX2 (dual oxidase 2)
- KL (klotho)
- ATP7A (ATPase copper transporting alpha)
- SNCA (synuclein alpha)
- SLC45A2 (solute carrier family 45 member 2)
- SLC5A5 (solute carrier family 5 member 5)
- TG (thyroglobulin)
- SNCAIP (synuclein alpha interacting protein)
- IYD (iodotyrosine deiodinase)
- ASIP (agouti signaling protein)
- LRTOMT (leucine rich transmembrane and O-methyltransferase domain containing)
- TPO (thyroid peroxidase)
- TGFB2 (transforming growth factor beta 2)
- HTR1A (5-hydroxytryptamine receptor 1A)
- NPR1 (natriuretic peptide receptor 1)
- DBH (dopamine beta-hydroxylase)
- GATA3 (GATA binding protein 3)
- MAOB (monoamine oxidase B)
- DCT (dopachrome tautomerase)
- CTSK (cathepsin K)
- COMT (catechol-O-methyltransferase)
